microRNA set: MYOG
Species: Homo sapiens
Database: miEAA, miRTarBase mature

microRNAs (1):
- hsa-miR-26b-5p
